Organism: Macaca mulatta
Source: Gene Ontology annotations
Aspect: cellular component
Evidence codes: IEA electronic annotation

Genes annotated directly (2):
- H9H2V9: part of, IEA
- JCHAIN (joining chain of multimeric IgA and IgM): part of, IEA

GO term: secretory dimeric IgA immunoglobulin complex
A dimeric form of secretory IgA immunoglobulin complex.
Identifier: GO:0071752
Synonyms: secretory dimeric IgA antibody
Parent terms: is a dimeric IgA immunoglobulin complex; is a secretory IgA immunoglobulin complex
